# Hypotonia-speech impairment-severe cognitive delay syndrome ORPHA:371364

Organism: Homo sapiens
Source: Enrichr library Orphanet Augmented 2021
Set type: genes associated with a disease
Resource: http://www.orphadata.org/

Genes (102):
- ADCY2 (adenylate cyclase 2)
- AKAP6 (A-kinase anchoring protein 6)
- AMER2 (APC membrane recruitment protein 2)
- AMER3 (APC membrane recruitment protein 3)
- ANKS1B (ankyrin repeat and sterile alpha motif domain containing 1B)
- AP3B2 (adaptor related protein complex 3 subunit beta 2)
- APC (APC regulator of Wnt signaling pathway)
- ARHGEF9 (Cdc42 guanine nucleotide exchange factor 9)
- ASB3 (ankyrin repeat and SOCS box containing 3)
- ASTN2 (astrotactin 2)
- ATCAY (ATCAY kinesin light chain interacting caytaxin)
- CACNA1A (calcium voltage-gated channel subunit alpha1 A)
- CACNB4 (calcium voltage-gated channel auxiliary subunit beta 4)
- CAPS2 (calcyphosine 2)
- CCDC144A (coiled-coil domain containing 144A)
- CDKL5 (cyclin dependent kinase like 5)
- CLASP2 (cytoplasmic linker associated protein 2)
- CNTN2 (contactin 2)
- CNTNAP5 (contactin associated protein family member 5)
- CSMD3 (CUB and Sushi multiple domains 3)
- CTNNA2 (catenin alpha 2)
- CYP46A1 (cytochrome P450 family 46 subfamily A member 1)
- DGKB (diacylglycerol kinase beta)
- DPP6 (dipeptidyl peptidase like 6)
- FAM135B (family with sequence similarity 135 member B)
- FAM228B (family with sequence similarity 228 member B)
- FBXL2 (F-box and leucine rich repeat protein 2)
- FGF13 (fibroblast growth factor 13)
- FRRS1L (ferric chelate reductase 1 like)
- FTO (FTO alpha-ketoglutarate dependent dioxygenase)
- GABRA1 (gamma-aminobutyric acid type A receptor subunit alpha1)
- GAD2 (glutamate decarboxylase 2)
- GFAP (glial fibrillary acidic protein)
- GPR137C (G protein-coupled receptor 137C)
- GRIA1 (glutamate ionotropic receptor AMPA type subunit 1)
- GRIA2 (glutamate ionotropic receptor AMPA type subunit 2)
- GRIA4 (glutamate ionotropic receptor AMPA type subunit 4)
- GRIK2 (glutamate ionotropic receptor kainate type subunit 2)
- GRM1 (glutamate metabotropic receptor 1)
- GRM5 (glutamate metabotropic receptor 5)
- GRM7 (glutamate metabotropic receptor 7)
- ICA1L (islet cell autoantigen 1 like)
- INTU (inturned planar cell polarity protein)
- KCNB1 (potassium voltage-gated channel subfamily B member 1)
- KCNC2 (potassium voltage-gated channel subfamily C member 2)
- KCNJ6 (potassium inwardly rectifying channel subfamily J member 6)
- KCNJ9 (potassium inwardly rectifying channel subfamily J member 9)
- KCNV1 (potassium voltage-gated channel modifier subfamily V member 1)
- LRRTM2 (leucine rich repeat transmembrane neuronal 2)
- LRRTM4 (leucine rich repeat transmembrane neuronal 4)
- LSAMP (limbic system associated membrane protein)
- MAGI2 (membrane associated guanylate kinase, WW and PDZ domain containing 2)
- MCF2L2 (MCF.2 cell line derived transforming sequence-like 2)
- MGAT4C (MGAT4 family member C)
- MYT1L (myelin transcription factor 1 like)
- NALCN (sodium leak channel, non-selective)
- NAPB (NSF attachment protein beta)
- NAV3 (neuron navigator 3)
- NEGR1 (neuronal growth regulator 1)
- NOPCHAP1 (NOP protein chaperone 1)
- NRXN1 (neurexin 1)
- NTRK3 (neurotrophic receptor tyrosine kinase 3)
- PAK3 (p21 (RAC1) activated kinase 3)
- PCDH15 (protocadherin related 15)
- PCDH9 (protocadherin 9)
- PCSK2 (proprotein convertase subtilisin/kexin type 2)
- PEX5L (peroxisomal biogenesis factor 5 like)
- PMP2 (peripheral myelin protein 2)
- RIMS2 (regulating synaptic membrane exocytosis 2)
- RPAP2 (RNA polymerase II associated protein 2)
- RUFY2 (RUN and FYVE domain containing 2)
- RYR3 (ryanodine receptor 3)
- SCD5 (stearoyl-CoA desaturase 5)
- SCG3 (secretogranin III)
- SCN1A (sodium voltage-gated channel alpha subunit 1)
- SCN3B (sodium voltage-gated channel beta subunit 3)
- SCRG1 (stimulator of chondrogenesis 1)
- SHC4 (SHC adaptor protein 4)
- SLC1A2 (solute carrier family 1 member 2)
- SLC24A2 (solute carrier family 24 member 2)
- SLC7A14 (solute carrier family 7 member 14)
- SNTG1 (syntrophin gamma 1)
- SRRM4 (serine/arginine repetitive matrix 4)
- ST8SIA3 (ST8 alpha-N-acetyl-neuraminide alpha-2,8-sialyltransferase 3)
- ST8SIA5 (ST8 alpha-N-acetyl-neuraminide alpha-2,8-sialyltransferase 5)
- STMN4 (stathmin 4)
- SV2B (synaptic vesicle glycoprotein 2B)
- SVOP (SV2 related protein)
- SYNPR (synaptoporin)
- SYT16 (synaptotagmin 16)
- TMEM130 (transmembrane protein 130)
- TNR (tenascin R)
- TRPM3 (transient receptor potential cation channel subfamily M member 3)
- TTLL7 (tubulin tyrosine ligase like 7)
- UNC13C (unc-13 homolog C)
- UNC79 (unc-79 subunit of NALCN channel complex)
- UNC80 (unc-80 subunit of NALCN channel complex)
- XKR4 (XK related 4)
- ZNF365 (zinc finger protein 365)
- ZNF471 (zinc finger protein 471)
- ZNF483 (zinc finger protein 483)
- ZNF667 (zinc finger protein 667)
